Fanconi anemia complementation group O
Xenopus laevis, Alliance of Genome Resources disease annotations

A Fanconi anemia that has material basis in homozygous mutation in the RAD51C gene on chromosome 17q21-q24.

Identifier: DOID:0111096
Synonyms: FANCO
Parent terms: is a autosomal recessive disease; is a Fanconi anemia
Evidence codes: IEA electronic annotation

Associated genes (1):
- rad51c.L (RAD51 paralog C L homeolog): implicated via orthology, IEA based on RAD51C (Hsa)
